# PD081777

Organism: Homo sapiens
Source: Probes & Drugs

Targets (5):
- FOLR1 (folate receptor alpha): cellular pActivity 8.39
- FOLR2 (folate receptor beta): cellular pActivity 8.08
- GART (phosphoribosylglycinamide formyltransferase, phosphoribosylglycinamide synthetase, phosphoribosylaminoimidazole synthetase): biochemical pActivity 6.8; cellular pActivity 8.75
- SLC19A1 (solute carrier family 19 member 1): cellular pActivity 6.52
- SLC46A1 (solute carrier family 46 member 1): cellular pActivity 7.15
